Organism: Rattus norvegicus
Source: miEAA, GO Annotations indirect mature

microRNAs (20):
- rno-miR-29a-3p
- rno-miR-290
- rno-miR-146a-5p
- rno-miR-138-5p
- rno-miR-433-3p
- rno-miR-200a-3p
- rno-miR-494-3p
- rno-miR-93-5p
- rno-miR-18a-5p
- rno-miR-140-5p
- rno-miR-34a-3p
- rno-let-7a-5p
- rno-miR-24-3p
- rno-miR-99a-5p
- rno-miR-9a-5p
- rno-miR-34a-5p
- rno-miR-206-3p
- rno-miR-25-3p
- rno-miR-503-5p
- rno-miR-350

microRNA set: transcription regulator activator activity (GO:0140537)
